GO term: DRM complex
Species: Rattus norvegicus
Database: Gene Ontology annotations
Description: A transcriptional repressor complex that contains the lin-9, lin-35, lin-37, lin-52, lin-53, lin-5is involved in 4-, dpl-1 and efl-1 proteins, and is involved in cell fate specification.
Identifier: GO:0070176
Synonyms: DP/Rb/MuvB
Parent terms: is a RNA polymerase II transcription repressor complex
Aspect: cellular component
Evidence codes: IEA electronic annotation

Genes annotated directly (1):
- Lin52 (lin-52 DREAM MuvB core complex component): part of, IEA
